regulation of protein phosphorylation
Canis lupus familiaris, Gene Ontology annotations

Any process that modulates the frequency, rate or extent of addition of phosphate groups into an amino acid in a protein.

Identifier: GO:0001932
Synonyms: regulation of protein amino acid phosphorylation
Parent terms: is a regulation of protein modification process; is a regulation of phosphorylation
Regulates: regulates protein phosphorylation
Child terms with annotated genes: negative regulation of protein phosphorylation (3); positive regulation of protein phosphorylation (8); regulation of protein kinase activity (8); regulation of peptidyl-tyrosine phosphorylation (1)
Aspect: biological process
Evidence codes: ISS sequence or structural similarity

Genes annotated directly (1):
- HSPB1 (heat shock protein family B (small) member 1): involved in, ISS

Further genes annotated to more specific terms (12):
RHOA, FGF1, TRIB2, AIDA, RAPGEF2, VEGFA, RAC1, PRKDC, LEP, PDGFB, THPO, ERRFI1
